protein palmitoylation (GO:0018345)
Caenorhabditis elegans, WormEnrichr library GO Biological Process 2018

Set type: genes annotated to a Gene Ontology biological process

Genes (15):
spe-21, dhhc-2, dhhc-3, dhhc-7, dhhc-11, dhhc-9, dhhc-6, dhhc-12, mom-1, dhhc-4, dhhc-8, dhhc-1, spe-10, dhhc-10, Y57G11C.33
